# AATF

Organism: Homo sapiens
Source: Harmonizome dataset Pathway Commons Protein-Protein Interactions
Set type: interacting protein
Association: protein-protein associations from low-throughput or high-throughput protein-protein interaction data
Measurement: association by data aggregation

apoptosis antagonizing transcription factor. The protein encoded by this gene was identified on the basis of its interaction with MAP3K12/DLK, a protein kinase known to be involved in the induction of cell apoptosis. This gene product contains a leucine zipper, which is a characteristic motif of transcription factors, and was shown to exhibit strong transactivation activity when fused to Gal4 DNA binding domain. Overexpression of this gene interfered with MAP3K12 induced apoptosis. [provided by RefSeq, Jul 2008] (NCBI Entrez Gene Database, 26574)

Genes (42):
CAND1 TSG101 ATM UBC MAPKAPK2 MPHOSPH6 CPD HNF4A RBBP8 SUMO2 RB1 RBL2 SS18L1 UBD DAPK3 MMS19 MAPT PALS2 LZTR1 PAWR CHEK1 SP1 PIN1 CHEK2 RBL1
RELA ZNF468 ATR LIN28A EFNB3 MAGED1 SIRT7 SMAD3 PCBD2 NEDD4L LDOC1 MDM2 NSD2 NRF1 POLR2J DAZAP2 E2F1

Link: http://www.ncbi.nlm.nih.gov/gene/26574
